microRNA set: regulation of skeletal muscle contraction by calcium ion signaling (GO:0014722)
Species: Homo sapiens
Database: miEAA, GO Annotations indirect mature

microRNAs (20):
hsa-miR-4530 hsa-miR-107 hsa-miR-497-5p hsa-miR-361-3p hsa-miR-103a-3p hsa-miR-624-3p hsa-miR-1179 hsa-miR-15a-5p hsa-miR-335-5p hsa-miR-7157-5p hsa-miR-6816-3p hsa-miR-6850-3p hsa-miR-15b-5p hsa-miR-4310 hsa-miR-187-5p hsa-miR-195-5p hsa-miR-1225-3p hsa-miR-16-5p hsa-miR-424-5p hsa-miR-6838-5p
